Dual-specificity tyrosine-phosphorylation regulated kinase 3 (DYRK3)
Therapeutic Target Database, patented-recorded target

Gene: DYRK3
Synonyms: Regulatory erythroid kinase; REDK; Dual specificity tyrosine-phosphorylation-regulated kinase 3
Class: Kinase
EC number: EC 2.7.12.1
Function: Dual-specificity tyrosine-regulated kinases (DYRKs) autophosphorylate a critical tyrosine residue in their activation loop and phosphorylate their substrate on serine and threonine residues. Acts as a central dissolvase of membraneless organelles during the G2-to-M transition, after the nuclear-envelope breakdown: acts by mediating phosphorylation of multiple serine and threonine residues in unstructured domains of proteins, such as SRRM1 and PCM1. Does not mediate disassembly of all membraneless organelles: disassembly of P-body and nucleolus is not regulated by DYRK3. Dissolution of membraneless organelles at the onset of mitosis is also required to release mitotic regulators, such as ZNF207, from liquid-unmixed organelles where they are sequestered and keep them dissolved during mitosis. Regulates mTORC1 by mediating the dissolution of stress granules: during stressful conditions, DYRK3 partitions from the cytosol to the stress granule, together with mTORC1 components, which prevents mTORC1 signaling. When stress signals are gone, the kinase activity of DYRK3 is required for the dissolution of stress granule and mTORC1 relocation to the cytosol: acts by mediating the phosphorylation of the mTORC1 inhibitor AKT1S1, allowing full reactivation of mTORC1 signaling. Also acts as a negative regulator of EPO-dependent erythropoiesis: may place an upper limit on red cell production during stress erythropoiesis. Inhibits cell death due to cytokine withdrawal in hematopoietic progenitor cells. Promotes cell survival upon genotoxic stress through phosphorylation of SIRT1: this in turn inhibits p53/TP53 activity and apoptosis. Dual-specificity protein kinase that promotes disassembly of several types of membraneless organelles during mitosis, such as stress granules, nuclear speckles and pericentriolar material.

Drugs by highest clinical status
Patented: Harmine (inhibitor); PMID28766366-Compound-Scheme21Left (inhibitor); PMID28766366-Compound-Scheme21Right (inhibitor)
Investigative: PMID24900749C1a (inhibitor)
